# MLXIP (MLX interacting protein)

Organism: Homo sapiens
Source: ChEA3 tissue library, prostate
Content: genes co-expressed with the factor in samples of this tissue

Co-expressed genes (300):
KMT2D, CREBBP, MGRN1, SRRM2, EP400, RAB11FIP3, NCOR2, MBD6, SRCAP, CLEC16A, SETD1B, LRP1, EVL, PKD1P6, LMF1, MLLT6, CACNA1C, PKD1, TACC2, MAN2C1, MAP1A, EP400P1, TSC2, MAP3K12, CIITA,
IGSF9B, CRTC3, NPIPA1, PLEKHM1P1, TNS2, NFASC, MAPK8IP3, NEIL1, LA16C-431H6.6, PHLDB1, CSAD, BRD4, VPS53, ZNF592, KATNIP, ARHGEF17, HECTD4, ZNF609, BICRA, MCF2L, ACACB, TCF25, ZZEF1, CLK3, EME2,
ZNF500, UBAP1L, SNX29, ARHGAP17, TNRC6C, LENG8, SCAND2P, NFIC, DNHD1, TEP1, FOXP4, MYO1F, AKNA, KDM4B, PACS1, MYO15B, NPIPB3, SVIL, MIDEAS, CGNL1, LTBP3, TMEM63A, FLCN, GATD1, MAU2,
PCSK7, MNT, KMT2B, PHYKPL, SMARCC2, SNRNP70, SLC27A1, SIN3B, JMJD7-PLA2G4B, ARHGEF40, C15orf40, SETBP1, HIC1, NISCH, NLRC3, ULK1, SHANK2, NUMA1, NCKAP5L, TRPV1, SEC31B, DNAH1, PACS2, PPP1R13B, USP36,
ITGAX, PIGL, DIP2C, TNRC18, SMG6, FMNL3, CRY2, C2CD3, PKD1P1, EEF2K, SIK2, ERC1, DMWD, SAMD4B, ZNF423, CCDC57, SFSWAP, NRDE2, IL10RA, FBXL8, NPIPB5, DOCK6, VMAC, ATG16L2, HEMK1,
TNS1, SORBS1, TUBGCP6, STARD9, ACCS, METTL21A, ANKS3, GALNS, MAN2A2, RP11-958N24.1, TTLL3, RP11-5A19.5, IQCN, ACAP1, TNRC6A, TRIM56, MADD, GALNT16, PLEKHO2, DENND2B, ATN1, HERC2, CCDC88C, RAPGEF3, AKAP13,
ZFHX2, RP11-192H23.4, PHF21A, TMEM120B, SLC25A45, RP11-468E2.4, GOLGA3, CHD3, RAI1, IRAG1, CREB3L1, SH2B1, RILPL1, CDHR5, CACNA1H, ASPG, PHF12, WDR73, RP11-1212A22.1, ZNF785, SGSM2, EHMT1, SNX29P2, SNED1, TPCN2,
TMEM198B, MRNIP, OBSCN, FAM193A, ELN, BAZ2A, CRAMP1, MECP2, WNK2, HSF4, INO80E, SLC22A20P, SYMPK, CYBC1, PPP1R12B, GGA2, KLHDC4, HIF3A, ANKRD11, CBFA2T2, FBRS, RILPL2, SLC25A29, MZF1, ZSCAN18,
KDM6B, NR4A1, DACT1, CICP14, RNF213, PIP5K1C, BBS5, PTPRS, NRIP2, SGSH, PLXNA3, ITPKB, TSPOAP1, KLC1, NLRC5, ITGA11, NPIPB4, CLMN, FRMD4A, SH3PXD2A, IKZF4, L3MBTL1, SIPA1L3, TRAPPC12, NUTM2D,
SF1, GTF2IRD2, SUGP2, WDFY4, FBRSL1, GTPBP1, MEF2D, CHST12, ADCY6, LCAT, RPL32P3, ATP6V0A1, SYT7, CRISPLD2, PSD4, SNX1, DNASE1, RIN3, TRIM66, CSNK1D, MAVS, DAPK2, AC141586.5, HDAC4, RREB1,
CCDC40, C5AR1, COL4A1, COL16A1, GGA1, PLA2G4B, CRACR2A, CHRD, PLEKHG2, CTIF, ORAI2, RASEF, MSH5, ACIN1, SEC16A, NUTM2B, EVC, DIP2C-AS1, KMT2A, MTCL2, RTEL1-TNFRSF6B, LAIR1, MYO18A, ZMIZ1, PTGIS,
PNPLA7, EXD3, CHD2, CORO7, SMG1P3, ATXN2, RGS12, FAIM2, BOC, FLYWCH1, GABBR1, FBN1, NATD1, CABIN1, VPS13D, CCDC92, CUX2, POGZ, SIDT2, UBR4, COL4A2, CYTH2, POLR2J3, ARID1A, RERE
